# HP_FOCAL_AUTONOMIC_SEIZURE

Organism: Homo sapiens
Source: MSigDB 2026.2.Hs, Human Phenotype Ontology

Focal autonomic seizure. An autonomic seizure is a type of focal non-motor seizure characterized by alteration of autonomic nervous system function as the initial semiological feature. [HPO_CONTRIBUTOR:jalbers, PMID:28276060, PMID:28276064]

Members (11):
PRRT2, KICS2, KCNQ2, KCNT1, SCN2A, GAL, MICAL1, RELN, LGI1, KCNQ3, SCN8A

Exact source: HP:0011154
